Organism: Homo sapiens
Source: Probes & Drugs

Targets (9):
- FTL (ferritin light chain): biochemical pActivity 4.4
- AMPC: biochemical pActivity 6.2
- USP2 (ubiquitin specific peptidase 2): biochemical pActivity 5.0
- HTT (huntingtin): biochemical pActivity 4.65
- MAPT (microtubule associated protein tau): biochemical pActivity 4.75
- HSD17B10 (hydroxysteroid 17-beta dehydrogenase 10): biochemical pActivity 4.6
- TIMM23 (translocase of inner mitochondrial membrane 23): biochemical pActivity 4.91
- RORC (RAR related orphan receptor C): biochemical pActivity 4.65
- ALDH1A1 (aldehyde dehydrogenase 1 family member A1): biochemical pActivity 5.95

Compound: WAY-627018
